Organism: Homo sapiens
Source: DGIdb

Targets (21):
- BRCA1 (BRCA1 DNA repair associated): CGI, CIViC, ClearityFoundationBiomarkers, OncoKB, PharmGKB
- ATR (ATR checkpoint kinase): ClearityFoundationBiomarkers
- PRKD2 (protein kinase D2): DTC
- PIM1 (Pim-1 proto-oncogene, serine/threonine kinase): DTC
- NRAS (NRAS proto-oncogene, GTPase): JAX-CKB
- PARP3 (poly(ADP-ribose) polymerase family member 3): inhibitor; ChEMBL
- ATM (ATM serine/threonine kinase): ClearityFoundationBiomarkers, JAX-CKB
- CDK1 (cyclin dependent kinase 1): DTC
- ARID1A (AT-rich interaction domain 1A): JAX-CKB
- BRAF (B-Raf proto-oncogene, serine/threonine kinase): JAX-CKB
- PALB2 (partner and localizer of BRCA2): CIViC
- CYP2D6 (cytochrome P450 family 2 subfamily D member 6 (gene/pseudogene)): FDA, PharmGKB
- PARP1 (poly(ADP-ribose) polymerase 1): inhibitor, other/unknown; ChEMBL, ClearityFoundationClinicalTrial, GuideToPharmacology, MyCancerGenome, TTD
- YES1 (YES proto-oncogene 1, Src family tyrosine kinase): DTC
- CDK12 (cyclin dependent kinase 12): JAX-CKB
- IDH1 (isocitrate dehydrogenase (NADP(+)) 1): JAX-CKB
- DYRK1A (dual specificity tyrosine phosphorylation regulated kinase 1A): DTC
- PTEN (phosphatase and tensin homolog): JAX-CKB
- CYP1A2 (cytochrome P450 family 1 subfamily A member 2): FDA, PharmGKB
- PARP2 (poly(ADP-ribose) polymerase 2): inhibitor, other/unknown; ChEMBL, ClearityFoundationClinicalTrial, MyCancerGenome
- BRCA2 (BRCA2 DNA repair associated): CGI, CIViC, ClearityFoundationBiomarkers, OncoKB, PharmGKB

Compound: RUCAPARIB
